Organism: Bos taurus
Source: Gene Ontology annotations
Aspect: biological process
Evidence codes: IBA biological aspect of ancestor; IEA electronic annotation; ISS sequence or structural similarity

Genes annotated directly (7):
- PIERCE2 (piercer of microtubule wall 2): involved in, ISS; IEA
- ACVR1 (activin A receptor type 1): involved in, ISS
- CFAP53 (cilia and flagella associated protein 53): acts upstream of or within, ISS
- PIERCE1 (piercer of microtubule wall 1): involved in, ISS
- PKD2 (polycystin 2, transient receptor potential cation channel): involved in, ISS; IEA
- NPHP3 (nephrocystin 3): involved in, IBA; IEA
- DAW1 (dynein assembly factor with WD repeats 1): involved in, IEA; IBA

Genes annotated directly: involved in, IBA (4):
- A0A3Q1ME67
- DNAAF1 (dynein axonemal assembly factor 1)
- DNAAF19 (dynein axonemal assembly factor 19)
- NEK8 (NIMA related kinase 8)

Genes annotated directly: involved in, IEA (5):
- CITED2 (Cbp/p300 interacting transactivator with Glu/Asp rich carboxy-terminal domain 2)
- DNAAF4 (dynein axonemal assembly factor 4)
- CNOT3 (CCR4-NOT transcription complex subunit 3)
- FOXJ1 (forkhead box J1)
- DNAI1 (dynein axonemal intermediate chain 1)

Further genes annotated to more specific terms (28):
CCDC39, CCDC40, CER1, CFAP45, CFAP52, DLL1, DNAAF11, DVL1, DVL2, ENG, ENKUR, FOXH1, GATA4, GJA1, IHH, MEF2C, MEGF8, MESP1, MICAL2, NODAL, NOTCH1, NOTCH2, ODAD4, SHH, SMAD2,
SMO, TBX20, VANGL2

GO term: determination of left/right symmetry
The establishment of an organism's body plan or part of an organism with respect to the left and right halves. The pattern can either be symmetric, such that the halves are mirror images, or asymmetric where the pattern deviates from this symmetry.
Identifier: GO:0007368
Synonyms: determination of left/right asymmetry
Parent terms: is a determination of bilateral symmetry; part of left/right pattern formation
Child terms with annotated genes: determination of left/right asymmetry in lateral mesoderm (5); determination of pancreatic left/right asymmetry (3); epithelial cilium movement involved in determination of left/right asymmetry (4); determination of heart left/right asymmetry (21); establishment of left/right asymmetry (4); determination of digestive tract left/right asymmetry (3); determination of liver left/right asymmetry (3)
